# positive regulation of hyaluranon cable assembly

Organism: Gallus gallus
Source: Gene Ontology annotations
Aspect: biological process
Evidence codes: IEA electronic annotation

Any process that activates or increases the frequency, rate or extent of hyaluranon cable assembly.

Genes annotated directly (3):
- BMP7 (bone morphogenetic protein 7): involved in, IEA
- HAS3 (hyaluronan synthase 3): involved in, IEA
- HYAL1 (hyaluronoglucosaminidase 1): involved in, IEA

Identifier: GO:1900106
Synonyms: activation of HA cable assembly; positive regulation of HA cable assembly; up regulation of HA cable assembly; up regulation of hyaluranon cable assembly; up-regulation of HA cable assembly; up-regulation of hyaluranon cable assembly
Parent terms: is a positive regulation of cellular component biogenesis; is a positive regulation of cellular component organization; is a regulation of hyaluranon cable assembly
Regulates: positively regulates hyaluranon cable assembly
